Organism: Homo sapiens
Source: Harmonizome dataset TargetScan Predicted Nonconserved microRNA Targets
Set type: microRNA
Association: target gene-microRNA associations predicted using nonconserved miRNA seed sequences
Measurement: association by computational motif search

Genes (398):
SLC36A4 RGS13 MAGEB16 CALR3 ADIPOR1 FAM177B MOB1A MTMR10 DCN CCL2 LAMA1 FCRL1 SUPT20H MPIG6B C1orf141 TRIM37 SLC5A7 CD53 CLGN MAPK9 NEGR1 IL18R1 PDSS2 UTY SMAGP
AKNA TRIM59 EBNA1BP2 CXCL6 SERPINA9 CLDN8 RBM47 SGCB PIWIL1 DPP10 ARID4A MYOF COX5A ZHX1 SETD3 ABHD17C EOGT SMCO1 ELOVL5 GJC1 PLA2G4D ZNF774 SYT14 BRAF CAP2
NMUR2 ZNF10 CD9 ZBTB14 NR3C1 CHPT1 UQCC6 TM2D2 C8orf76 KCNMB2 KIAA0930 NQO1 TASOR PRICKLE1 ZNF154 B3GALT1 RAB28 GUCY1A1 ORC3 DDI1 GDF10 SRP72 SMARCA2 GTF2H1 BEND6
CNGB3 DHFR ARHGAP12 CRTAP TUBGCP3 GPR85 PALLD PLAA P2RX7 DLX6 F9 CLOCK SFMBT1 NR1I2 GRK3 RAD51 AP5M1 PHF13 TBXA2R GTF2A2 RPP25L LRRTM4 ZNF112 MZT1 OR13A1
LINC02897 ADAMDEC1 LRRC75B NDFIP1 SLC35B3 SERPINA1 SZT2 IFNE DDX20 GPRC5B RAPGEF6 GRM6 GABPB2 ZNF528 DNAI4 KCTD18 RGS1 RAB6D HP1BP3 SWSAP1 CYB5A UTS2B CLEC3A DSE HOPX
EML4 KLHL7 SLC5A12 PSG1 ASZ1 FANCM CLIC1 ARPC5 GUCY1A2 EYS NUSAP1 KLF10 TMEM132E-DT CRAT ZNF407 SERAC1 COQ10B PRRC1 NALCN PPM1D HSPA6 CTTN TANGO2 FUCA2 UPF3B
GALNT4 RIMKLB ARHGEF9 UBQLNL PHF3 BPNT1 TMSB4Y CHMP5 RTL4 POC1B-GALNT4 RSBN1 UGT1A6 UGT1A7 ZBTB34 RND3 UGT1A1 UGT1A5 UGT1A4 UGT1A8 QKI MRPL55 UGT1A10 GLDN UGT1A9 DIAPH2
UGT1A3 SLC35D3 RPS24 ARHGAP5 ZNF875 ST13 KIF11 ADGRF3 ACBD5 SESN1 TRIM71 ARFIP2 PEG10 FMR1 CPVL NFKB1 GADL1 TCAF2 NETO1 PRMT2 TMPRSS11A TRANK1 RBMXL1 SNRPE LITAF
FAM111A GTPBP3 PWWP2A GORAB PNN SIAE TBC1D26 ASNS STX17 PLG KRT39 RPP14 GK5 ACP3 C17orf58 TBX18 IQCH DUSP19 NME1 JAK2 CTSV CHCHD7 SNRNP40 SEMA3E ATL2
NIPSNAP3B RETSAT ERCC8 SH3BGRL DCTN5 CYP3A5 HSDL1 GSTA4 OSBPL9 SELENOI UCN2 DNTTIP2 DHFR2 RNF135 SP2 RAPH1 TMEM170B NPFFR2 RTRAF IRX2 DNAL1 SLCO2B1 RGS10 RBM18 VANGL1
MARK3 C1QTNF3 THBS1 RP2 KCNV2 GIPC2 SC5D PPP3R1 C22orf39 CRB2 TMEM64 SLC1A3 EDEM3 ABRAXAS2 CTAGE1 ACE2 UNC80 UBE3C PDCL3 ARL8B COA5 SMC6 IFT81 ZRANB2 EPDR1
PIGB FLJ45513 FUT1 FUT9 ASXL2 VEZF1 CHRNA3 CBFB UBE2D2 LCTL PRKCA SCAF11 DOCK9 CRYBA1 FUT2 KIR2DL5B CDIN1 C7orf57 SNX19 IL7R RAD54B SLC26A2 SHQ1 MTCH2 G6PC2
KCNS3 LNX2 RGS21 PTPN14 MSMO1 KCTD13 FAT3 RALBP1 ZSCAN31 F5 TMPRSS2 KIAA0586 IL7 TAC1 ITPRID2 SLC25A17 DCAF7 RAB21 KPNA4 LY75 TIPARP ZFYVE1 LGALSL ZBTB6 MAGEB10
SCIN LCOR TEK TPK1 NR2E1 ACAD11 FBXL7 DUOX2 ATP9B TIGAR PIK3C3 CYB5D1 ATP6V1G2 MTTP ZDHHC2 THBS2 XKR4 UBR3 KLHL26 GALM COMMD3-BMI1 TAF9B WDR72 COMMD6 SYTL5
CSPG5 GCG LRRC34 MINDY2 SPINK2 SLC46A3 BMI1 GLI2 TATDN3 CCNDBP1 LSM14A CHRNA1 CNMD MYH15 TAS2R20 MTPAP ING1 TOP3A EMCN PLEKHH2 MAD2L1BP RAD1 TLR8 FBXL22 DNAJC25
EID2 ANXA2R PCNP DIP2C SPRED2 PRR16 TNKS2 PRKAB1 CCN4 SLC20A2 IL22RA2 MGME1 CNBP ZC3H12D TMCC1 CAMSAP2 FBXO33 CAMTA1 ABL2 SRSF3 ARHGEF38 NR4A3 CREBL2

Set: hsa-miR-3908
Link: http://www.targetscan.org/cgi-bin/targetscan/vert_70/targetscan.cgi?mirg=hsa-miR-3908
